Olmesartan medoxomil
Homo sapiens, DSigDB

Evidence: text mining of abstracts

Genes named with it (5):
- ACE (angiotensin I converting enzyme): PMID 21490943, 20829713, 23430666, 22157519, 23179896, 23459599
- AGT (angiotensinogen): PMID 23692260, 21282930, 20829713, 23430666, 22877322, 24309489
- BEST1 (bestrophin 1): PMID 21084783, 20446761, 24435506, 21184621, 22920046, 21796255
- HSD17B4 (hydroxysteroid 17-beta dehydrogenase 4): PMID 21091270, 22573127, 20829713, 23430666, 20707758, 20712386
- SHBG (sex hormone binding globulin): PMID 21091270, 22573127, 20829713, 23430666, 20707758, 20712386
